solute
Homo sapiens, Harmonizome dataset GeneRIF Biological Term Annotations

Set type: biological term
Association: gene-biological term associations from literature-supported statements describing functions of genes
Measurement: association by literature curation

Genes (32):
ABCC1, ABCG2, AGER, AQP1, AQP10, HACL1, KRAS, OCLN, OSCP1, OXSR1, S100A12, SLC12A3, SLC22A25, SLC22A4, SLC22A5, SLC22A9, SLC25A17, SLC26A2, SLC26A4, SLC26A7, SLC36A1, SLC41A1, SLC43A1, SLC4A1, SLC4A4,
SLC51B, SLC5A8, SLC6A19, SLC7A4, SLC9A6, TF, WNK1
